Organism: Drosophila melanogaster
Source: Gene Ontology annotations
Aspect: molecular function
Evidence codes: IBA biological aspect of ancestor; IEA electronic annotation

Genes annotated directly (1):
- CG5805 (uncharacterized protein): enables, IEA; IBA

GO term: branched-chain amino acid transmembrane transporter activity
Enables the transfer of branched-chain amino acids from one side of a membrane to the other. Branched-chain amino acids are amino acids with a branched carbon skeleton without rings.
Identifier: GO:0015658
Synonyms: branched-chain aliphatic amino acid transmembrane transporter activity; branched-chain aliphatic amino acid transporter activity
Parent terms: is a carboxylic acid transmembrane transporter activity
